ZNF681 (zinc finger protein 681)
Homo sapiens, ChEA3 tissue library, lymphatic

Content: genes co-expressed with the factor in samples of this tissue

Co-expressed genes (300):
RP11-386I23.1, RGS17P1, ZNF562, RP5-1000K24.2, ZNF92, CLDN20, PSMD10P1, NUCLEOLINP1, RP11-428G5.7, CCDC62, LHX4, ZNF284, ZCCHC7, HNRNPA3P15, CH17-60O17.11, IGHVII-44-2D, ASB14, OFCC1, AP1S3, RP11-30L15.4, CEP192, NONOP2, AC074141.3, RPL7P41, HMGN1P36,
RBBP8P1, BNIP3P27, RP11-383F6.1, KRT8P34, HSF5, TUBB4BP2, SLC60A1, KDM7A, P2RX3, AMD1P4, FOXI3, VRTN, OR52U1P, HYKK, BBIP1, FTLP10, FAM221B, TATDN3, RPL23AP35, ZNF430, PANO1, RP11-573M3.3, RP11-829H16.5, PRMT8, FAM193A,
PIWIL2, TMEM105, IGKV1D-16, KLF3P1, CNBD2, SRSF12, KCTD18, PTH2R, PNLIPP1, AANAT, ARFGEF2, MTND4P23, RP5-1049G16.4, EIF2S2P5, AC016894.1, TRAJ30, PPM1D, UGT8, RP11-383J24.2, UPF3AP3, CTD-2262B20.1, AP000662.9, RP11-417N10.5, AL645728.1, MIPEPP1,
MGAT4EP, RP11-544M22.3, RPS3P2, RP4-673D20.5, RP11-883G10.1, LTV1P1, SDHDP2, OR7A17, NDUFA8P1, TBX4, CTBP2P4, PXT1, RP11-109M19.4, RPL7AP10, RPL26P35, UBE3D, RP11-15P13.1, RP11-142L1.3, RP11-212D19.5, MYL12BP2, RP11-114G11.3, ZNF416, TRAJ17, ZIK1P1, RP5-1073F15.1,
TLK1, RP1-223H12.5, CYCSP32, RP11-322D14.1, MTNR1B, AC062016.2, ARHGAP19-SLIT1, RP11-807E13.2, NSD3, POU5F1P6, RP11-378G13.2, RP11-491H9.4, RP11-712B9.6, IFNA5, AC006195.2, MKI67P1, RPS20P15, RPS15AP10, AL132640.1, CTC-308K20.4, TRAJ4, CTB-10G5.1, EIF4A2P2, ZNF519P4, AC013267.1,
AL590762.11, ENPP7P8, RP11-668G10.2, GAPDHP62, RPL34P6, ZNF175, AC010522.1, UBE2CP2, AP001258.5, PAPOLG, ZNF721, RP11-1109M24.14, CYP2B7P, CTD-2623N2.3, CEACAM22P, SMTNL1, PAIP1P1, PRSS40A, FAM228A, OR8S1, SLC5A5, NPAP1, RP11-428L21.2, STX8P1, CHST10,
RPS4XP14, CLN6, CTHRC1P1, RP3-342P20.2, IGKV3D-20, SNRPGP4, SLC14A2, FAM197Y6, AL355480.2, CTBP2P6, MAPK6P3, OR7E128P, RP11-438J1.1, ZBTB21, EBAG9P1, TRAJ8, AKR1D1, CTD-2370N5.3, RP11-483G21.3, RP11-401N16.2, AC073657.1, AL356289.1, RBMY2FP, ZNF180, RP11-267N12.2,
NUBP1, SLC18A1, RUBCN, ZNF85, RP4-631H13.6, RP11-718B12.5, PABPC1P3, NDUFB5P1, IZUMO2, RPL12P18, CTC-512J12.7, RP11-684B2.3, CYCSP55, RP11-792A8.3, ART1, RP11-708L7.9, RP11-46H11.2, CTD-3116E22.6, CD84, NDUFB8P2, BCLAF1P2, SUN3, NECAP1, RP1-37M3.8, GS1-124K5.10,
RP11-545M17.2, PABPC1P1, CARINH, MTND3P1, ZNF445, AMT, RP11-588L15.1, RP3-391O22.3, AC079248.1, AL596220.1, AP003068.18, RP11-96O20.4, RP11-314N13.10, ZNF543, RP11-300D11.3, CDC42P4, ZG16, AC005176.2, RP11-406H23.5, RPL32P3, GDPD4, RHOT1, ATP5MGL, CLEC9A, HNRNPA1P3,
ATP6V0A2, RP11-692M12.5, RP11-457M11.6, TRAJ10, PNPLA5, RP11-77K12.7, SDE2, CLIP1, OR10AE1P, CDH10, AC008522.1, EFCAB5, AL353662.1, RP11-420K14.3, AARD, FAM181B, RP1-272E8.1, TRAJ3, TRIM71, AC011742.3, RP1-27O5.3, TMED11P, DUSP28, RP13-130D24.1, RP11-182I10.1,
ECT2L, RPS17P5, OR7E115P, PLSCR2, UTP25, FRMD7, KRT8P46, ZNF157, CTD-2349B8.1, GPR25, SLC13A4, RP11-29H23.5, MEGF11, AK3P3, YWHAQP5, AC107081.1, FAM197Y8, TDRD12, BNIP3P28, MYL7, RP11-478C6.4, KRR1P1, RRP8, RP3-437C15.1, GPBP1L1,
RP4-604A21.1, RP11-166O4.4, RP5-837O21.2, PSEN1, ARRDC5, STPG1, COX15, CHRNB3, RP11-266I3.1, RP11-77H9.1, FOXL2NB, PLEKHD1, HMGB1P14, THAP6, RP11-423E7.1, PCNPP1, RNF223, FAM197Y2, SMARCE1P1, ZNF280C, TM4SF20, RP11-849H4.2, AC074019.2, CA6, CRYGS
